Organism: Homo sapiens
Source: Enrichr library Rummagene signatures
Set type: gene sets mined from supplementary tables of open-access papers
Resource: https://rummagene.com/

Labelled down (124):
- TSPAN32 (tetraspanin 32)
- RGL1 (ral guanine nucleotide dissociation stimulator like 1)
- HLA-DRB3 (major histocompatibility complex, class II, DR beta 3)
- UBA7 (ubiquitin like modifier activating enzyme 7)
- CCDC50 (coiled-coil domain containing 50)
- G0S2 (G0/G1 switch 2)
- KLF3 (KLF transcription factor 3)
- CD200 (CD200 molecule)
- SIK1 (salt inducible kinase 1)
- CSF2 (colony stimulating factor 2)
- CD82 (CD82 molecule)
- OAS3 (2'-5'-oligoadenylate synthetase 3)
- SYTL2 (synaptotagmin like 2)
- TNF (tumor necrosis factor)
- LRRC32 (leucine rich repeat containing 32)
- CD40LG (CD40 ligand)
- RTP4 (receptor transporter protein 4)
- LTB (lymphotoxin beta)
- CD79B (CD79b molecule)
- RARG (retinoic acid receptor gamma)
- TNFAIP3 (TNF alpha induced protein 3)
- ZHX2 (zinc fingers and homeoboxes 2)
- SEPTIN11 (septin 11)
- CPM (carboxypeptidase M)
- P2RY10 (P2Y receptor family member 10)
- TNFSF10 (TNF superfamily member 10)
- PPP3CA (protein phosphatase 3 catalytic subunit alpha)
- PTGIR (prostaglandin I2 receptor)
- NR4A1 (nuclear receptor subfamily 4 group A member 1)
- IPCEF1 (interaction protein for cytohesin exchange factors 1)
- FYB1 (FYN binding protein 1)
- TSC22D3 (TSC22 domain family member 3)
- HLA-DRB4 (major histocompatibility complex, class II, DR beta 4)
- KLHL3 (kelch like family member 3)
- ICOSLG (inducible T cell costimulator ligand)
- ZNF831 (zinc finger protein 831)
- PGGHG (protein-glucosylgalactosylhydroxylysine glucosidase)
- CBX4 (chromobox 4)
- EVI2B (ecotropic viral integration site 2B)
- FOS (Fos proto-oncogene, AP-1 transcription factor subunit)
- IL10RA (interleukin 10 receptor subunit alpha)
- XCL2 (X-C motif chemokine ligand 2)
- CBLB (Cbl proto-oncogene B)
- IL2 (interleukin 2)
- POU2F2 (POU class 2 homeobox 2)
- TASL (TLR adaptor interacting with endolysosomal SLC15A4)
- VIPR1 (vasoactive intestinal peptide receptor 1)
- GATA3 (GATA binding protein 3)
- FASLG (Fas ligand)
- POU2AF1 (POU class 2 homeobox associating factor 1)
- BTLA (B and T lymphocyte associated)
- CD27 (CD27 molecule)
- CD84 (CD84 molecule)
- LRATD2 (LRAT domain containing 2)
- ARHGEF3 (Rho guanine nucleotide exchange factor 3)
- PTK2B (protein tyrosine kinase 2 beta)
- UTRN (utrophin)
- NR4A2 (nuclear receptor subfamily 4 group A member 2)
- SIT1 (signaling threshold regulating transmembrane adaptor 1)
- FRY (FRY microtubule binding protein)
- VAV3 (vav guanine nucleotide exchange factor 3)
- CHST2 (carbohydrate sulfotransferase 2)
- XCL1 (X-C motif chemokine ligand 1)
- DUSP1 (dual specificity phosphatase 1)
- MAP3K1 (mitogen-activated protein kinase kinase kinase 1)
- TIGIT (T cell immunoreceptor with Ig and ITIM domains)
- SESN1 (sestrin 1)
- ATXN1 (ataxin 1)
- ADORA2A (adenosine A2a receptor)
- ST3GAL5 (ST3 beta-galactoside alpha-2,3-sialyltransferase 5)
- IER5L (immediate early response 5 like)
- MCOLN2 (mucolipin TRP cation channel 2)
- IL16 (interleukin 16)
- DUSP10 (dual specificity phosphatase 10)
- DBP (D-box binding PAR bZIP transcription factor)
- RCSD1 (RCSD domain containing 1)
- TNFSF8 (TNF superfamily member 8)
- PTCH1 (patched 1)
- GPR174 (G protein-coupled receptor 174)
- CD9 (CD9 molecule)
- TNFSF11 (TNF superfamily member 11)
- MAPRE2 (microtubule associated protein RP/EB family member 2)
- PIK3R5 (phosphoinositide-3-kinase regulatory subunit 5)
- RILPL2 (Rab interacting lysosomal protein like 2)
- CST7 (cystatin F)
- FOSB (FosB proto-oncogene, AP-1 transcription factor subunit)
- HLA-DRB5 (major histocompatibility complex, class II, DR beta 5)
- CDKN2C (cyclin dependent kinase inhibitor 2C)
- LBH (LBH regulator of Wnt signaling pathway)
- IGFLR1 (IGF like family receptor 1)
- FHL2 (four and a half LIM domains 2)
- MYB (MYB proto-oncogene, transcription factor)
- STAP1 (signal transducing adaptor family member 1)
- FRAT2 (FRAT regulator of Wnt signaling pathway 2)
- RXRA (retinoid X receptor alpha)
- PHLDA1 (pleckstrin homology like domain family A member 1)
- ITM2A (integral membrane protein 2A)
- ZFP36L2 (ZFP36 like 2 zinc finger CCCH-type)
- DPP4 (dipeptidyl peptidase 4)
- PIK3CG (phosphatidylinositol-4,5-bisphosphate 3-kinase catalytic subunit gamma)
- WNT10A (Wnt family member 10A)
- ID3 (inhibitor of DNA binding 3)
- WIPF1 (WAS/WASL interacting protein family member 1)
- SYNE2 (spectrin repeat containing nuclear envelope protein 2)
- SLAMF6 (SLAM family member 6)
- KLF2 (KLF transcription factor 2)
- PLXNC1 (plexin C1)
- HIC1 (HIC ZBTB transcriptional repressor 1)
- SEMA4C (semaphorin 4C)
- UBASH3A (ubiquitin associated and SH3 domain containing A)
- ANXA1 (annexin A1)
- RAB37 (RAB37, member RAS oncogene family)
- DHRS3 (dehydrogenase/reductase 3)
- STAT4 (signal transducer and activator of transcription 4)
- RNASEL (ribonuclease L)
- IGF2BP3 (insulin like growth factor 2 mRNA binding protein 3)
- TMEM131L (transmembrane 131 like)
- HLA-DRB1 (major histocompatibility complex, class II, DR beta 1)
- INPP4B (inositol polyphosphate-4-phosphatase type II B)
- BCL2A1 (BCL2 related protein A1)
- NFATC1 (nuclear factor of activated T cells 1)
- ARC (activity regulated cytoskeleton associated protein)
- CTSS (cathepsin S)
- APBB1IP (amyloid beta precursor protein binding family B member 1 interacting protein)

Gene set: PMC4924651-oncotarget-07-13416-s005.xlsx-Orthologs down-Unnamed 0
Study: PMC4924651
